microRNA set: mir-1298
Organism: Homo sapiens
Source: miEAA, miRBase Family precursor

microRNAs (1):
hsa-mir-1298
